acyl binding
Dictyostelium discoideum, Gene Ontology annotations

Binding to an acyl group, any group formally derived by removal of the hydroxyl group from the acid function of a carboxylic acid.

Identifier: GO:0000035
Parent terms: is a small molecule binding
Aspect: molecular function
Evidence codes: IBA biological aspect of ancestor

Genes annotated directly (2):
- ndufab1 (NADH dehydrogenase ubiquinone 1, alpha/beta subcomplex): enables, IBA
- DDB_G0286679 (hypothetical protein): enables, IBA
